ZNF669 (zinc finger protein 669)
Homo sapiens, ChEA3 tissue library, retina

Content: genes co-expressed with the factor in samples of this tissue

Co-expressed genes (300):
ZNF670, PAPOLG, SYCP2L, ARL5B, ZNF184, GCFC2, ZSCAN12, MRPS31P5, MTX3, CCDC138, BCL11A, PMS1, TIAM2, CD207, DCP2, FOXN2, CLXN, ZNF678, ZNF138, SPAST, CBR4, TAF1A, CCT6A2P, FAM117B, DBR1,
ZNF620, KIAA1586, ODR4, CCNJ, NSUN6, N4BP2, DPP10, MTF2, NVL, SRSF12, ZNF107, CEP85L, ZSCAN16, SUPT3H, TMEM132B, QRSL1, SHLD3, ZMYM2, SYK, ENAH, GSTCD, PELI1, HAUS3, NFXL1, GUF1,
AC007256.5, ZNF141, RAB39A, SPATA1, CCT6A3P, VPS54, ABHD18, AC006042.8, USP49, PTBP2, CNTLN, TMEM170B, LCOR, ZNF721, FSAF1, TATDN3, KLHL23, DDX59, SEPSECS, RMP64, CEP97, ZNF852, DHX36, SINHCAF, LCORL,
ITPRIPL1, SP3, USP6NL, NDUFAF7, RP11-848G14.2, DHX57, HDAC1P2, SMARCA5, GPATCH2, CHD1, AGBL3, DIS3, FUT4, THUMPD2, C1orf52, FASTKD1, FOXG1, TYW5, GUCY1A2, TADA1, ACVR2B, MYO1H, AC092835.2, SIKE1, MDM4,
TRMT10B, BMS1P2, THAP9, PHOSPHO2, MED17, LARP1B, DCLRE1C, STRADB, ZSCAN23, PRSS51, ANGEL2, EBLN2, SUV39H2, CLHC1, GPALPP1, WDR5B, PEX13, SECISBP2, ZNF451, RP11-497H16.7, SKIL, VIRMA, TGFBR1, METTL14, GTPBP10,
FLVCR1, MYCL, BEND4, ZSCAN25, ZRANB3, HADHAP1, YAF2, RP11-1305N21.3, RASGEF1B, DENND1B, IQCC, ZNF140, RNF2, BPHL, YAE1, TPR, GEMIN2, ZNF273, NAA16, KBTBD6, MASP2, CEP19, TIMM23B, ZNF732, ATF7IP,
KIAA1958, CEP57L1, ZFP37, ROBO2, PTCD3, RP3-425C14.6, DEUP1, GUSBP2, C10orf105, RP11-1023L17.1, SNAPC3, TAS2R14, AC083862.6, WDR33, PCDHA3, ZPBP2, HINT1P2, ELOCP19, CDKAL1, SLC38A9, BLOC1S5, OSGEPL1, TRMT44, VDAC2P2, AC011290.5,
LIAS, TUBA5P, GUSBP3, CCNT2, DCAF16, PHF14, PRH2, SEPTIN14, CEP162, AF131215.1, LRRC70, ZNF485, DNAJC24, PIGF, NUP133, FARP2, PBRM1, ZNF197, PPP4R2, INTS4, PGBD1, NDUFAF6, ZNG1A, INSM2, CCDC73,
KCNMB3, COG3, GPHRA, EIF3EP1, PCDHA5, ZNF195, OR9K1P, PP2D1, CHRNA1, LMO3, RP11-460N11.2, ALG10, TEX15, TAS2R20, SLC10A7, SNX13, PBX1, RP11-33B1.1, CCDC141, MTCL3, TET3, GPR62, UBE3D, RBBP4, ZFP69,
ZNF660, ATM, RIF1, PCDHA2, TBC1D7, TRAPPC11, E2F5, CDH12P2, TAS2R15P, HSF2, QTMAN, RP11-568G11.4, RP11-573M3.3, HAUS1P3, RMDN2, ANKRD31, IBA57, NUDCD2, RP11-613F22.6, RIMKLBP2, PSMG4, NEUROG1, SPATA31H1, PCDHA9, STXBP5L,
ZMYM6, TMX1, TAS2R64P, RP4-777O23.3, TAF13P2, ZBTB39, FAM217A, ZNF268, TAS2R19, FBXO45, RP11-467H10.1, ARHGEF33, STKLD1, ZNF605, ZMYM5, PANK3, RNF138P1, ZBTB10, GPR19, RP11-611L7.2, ZBTB26, BTG1P1, AURKAP1, RBM48, MSS51,
RFX3, TAS2R46, EFCAB7, RNF214, CCDC60, MAPKAPK5, CREB3L4, MATR3, PRORSD1P, QTRT2, ZNF680, MSH2, ZNF595, PCF11, GVQW1, RRP15, ZNF518B, NT5C3A, ZNF619, REM2, RP11-631M21.7, NUP42, YEATS2, MTRF1, ZKSCAN7
